vulB2(WBbt:0006764)
Caenorhabditis elegans, WormEnrichr library Anatomic Associations WormBase 2018

Set type: genes associated with an anatomical structure

Genes (57):
- mab-20 (Semaphorin-2A)
- daf-12 (Nuclear hormone receptor HR3;Nuclear hormone receptor family member daf-12)
- best-13 (Bestrophin homolog 13)
- hda-1 (Histone deacetylase 1)
- lin-11 (Protein lin-11)
- grl-15 (Ground-like domain-containing protein)
- lin-36 (Protein lin-36)
- egl-17 (uncharacterized protein)
- nas-37 (Zinc metalloproteinase nas-37)
- F44B9.5 (Lipid droplet-regulating VLDL assembly factor AUP1 homolog)
- mig-2 (Ras-related C3 botulinum toxin substrate 1;Signal recognition particle protein)
- lin-25 (Protein lin-25)
- csk-1 (Serine-threonine/tyrosine-protein kinase catalytic domain-containing protein;Tyrosine-protein kinase csk-1)
- grl-10 (Ground-like domain-containing protein)
- nid-1 (Nidogen)
- sqv-1 (UDP-glucuronate decarboxylase)
- gpb-1 (Guanine nucleotide-binding protein subunit beta-1;WD_REPEATS_REGION domain-containing protein)
- rcan-1 (Calcipressin-like protein)
- ceh-2 (Homeobox protein ceh-2)
- sqv-7 (UDP-sugar transporter sqv-7)
- grd-5 (Ground-like domain-containing protein)
- cht-3 (Chitinase-like protein C25A8.4)
- rabi-1 (GDP/GTP exchange factor Sec2 N-terminal domain-containing protein)
- dab-1 (PID domain-containing protein)
- pop-1 (Protein pop-1)
- itr-1 (Inositol 1,4,5-trisphosphate receptor itr-1)
- par-3 (PDZ domain-containing protein;Partitioning defective protein 3)
- alx-1 (Apoptosis-linked gene 2-interacting protein X 1)
- rfl-1 (NEDD8-activating enzyme E1 catalytic subunit)
- dpy-31 (Zinc metalloproteinase dpy-31)
- ins-4 (putative insulin-like peptide beta-type 1)
- ins-7 (Insulin-like peptide 7;putative insulin-like peptide beta-type 4)
- sca-1 (Calcium-transporting ATPase)
- cdf-1 (Cation diffusion facilitator family protein 1;Zinc transporter 1)
- unc-73 (CRAL-TRIO domain-containing protein;DH domain-containing protein;Rho guanine nucleotide exchange factor 26;Triple functional domain protein)
- let-60 (Ras protein let-60)
- grl-4 (Ground-like domain-containing protein)
- baz-2 (Bromodomain adjacent to zinc finger domain protein 2)
- evl-20 (ADP-ribosylation factor-like protein 2)
- cdh-3 (Cadherin-3)
- eor-2 (EOR-2)
- dre-1 (F-box domain-containing protein;F-box protein dre-1)
- nck-1 (NCK (Non-Catalytic region of tyrosine Kinase) adaptor protein family)
- mab-5 (Homeobox protein mab-5)
- mrp-1 (ABC-type glutathione-S-conjugate transporter)
- sel-2 (Putative neurobeachin homolog)
- egl-26 (Egg-laying defective protein 26)
- vang-1 (Vang-like protein)
- plx-1 (Sema domain-containing protein)
- src-1 (Tyrosine protein-kinase src-1)
- let-413 (PDZ domain-containing protein;Protein Scribble homolog let-413)
- sax-7 (Fibronectin type-III domain-containing protein;Neuroglian)
- smp-1 (Sema domain-containing protein;Semaphorin-1A)
- dhs-31 (C-factor)
- egl-18 (Putative transcription factor egl-18)
- nhr-67 (Nuclear hormone receptor family member nhr-67)
- sur-2 (Mediator of RNA polymerase II transcription subunit 23)
